Organism: Homo sapiens
Source: Enrichr library Rummagene signatures
Set type: gene sets mined from supplementary tables of open-access papers
Resource: https://rummagene.com/

Labelled down (188):
ERO1B, PLCL2, PTPN6, ANXA7, MICA, CBS, SOD2, LAP3, NUP93, SGPL1, BUB3, CGAS, IL27RA, MYNN, ASPHD2, DAZAP1, PPP1R15B, IL12RB1, MINPP1, ZCCHC9, GABPB2, ACSL5, SLC2A6, TAPBPL, TNFRSF1B,
RAP2B, TRAFD1, ZNF512B, STAT1, PSAP, SLC4A1AP, CHCHD1, C2CD2, FAM53B, SEC23IP, PHF19, PNKD, NR1H3, KLRC1, MRTO4, NME3, NCF1C, CDCP1, FBXL14, ABCA3, PRR13, RFX5, DNAJC9, ZFP42, GLRX,
RELB, CDCA3, DTX3L, IRF1, TAGAP, ISCU, GRK3, ATP8A1, FOXJ2, FOXM1, CLEC2D, WARS1, ADAM8, DDX50, XPNPEP1, TLR2, APOE, NFE2L3, AIM2, HSH2D, DHX34, CEP55, STYK1, ADORA2A, GZMA,
VCAM1, PQBP1, PUS1, RASGEF1A, C1S, ZMIZ2, RPS21, TNFAIP2, RCL1, GRWD1, ABCC4, SIAH2, NBN, RNF207, MICB, KBTBD8, SRGN, PPA1, CLEC7A, IL15, TRAF3, CEBPD, SOCS3, DRAM1, GYG1,
MAGOHB, HSPA4, SKAP1, EME2, EPB41, TCOF1, YBX3, INTS13, ERAP1, PIM2, HERPUD1, MCM10, NCF1B, TREX1, PARP8, POGLUT1, NOP2, NFKB2, CENPA, IL15RA, GTSE1, TYMP, TNFRSF14, PCSK6, C1RL,
GALM, AIFM2, PSMA5, MCMBP, IFI30, NSMCE4A, CALHM6, PLGRKT, CD38, LAG3, PSMG4, TYSND1, KLRC4, ETV6, PSMB10, SLC7A1, RARS1, CTSS, NFKBIE, CCDC88C, HLA-DOB, BIRC3, CUL2, ME2, ELL,
PSMB9, BMAL2, FBL, NOC3L, CASS4, NCF1, SELENOH, ICAM1, RGS1, PCOLCE2, DRC9, TEAD4, RILPL2, MKI67, ANKRD22, STAMBPL1, PPIF, PSMB2, ITGB7, RIMKLB, EMG1, GBP5, TRABD, HEATR1, M6PR,
PSMB8, PARVB, UBD, E2F5, CYBA, NOP16, MAP2K1, PTPRF, TAP1, PHB2, ECE2, TIAL1, CCDC69

Gene set: PMC5358385-pnas.1701512114.sd07.xlsx-J-Two Basal BC Subclasses Down Reg Sabatier Et Al 2011
Study: PMC5358385
